betaine-aldehyde dehydrogenase (NAD+) activity
Pseudomonas aeruginosa PAO1, Gene Ontology annotations

Catalysis of the reaction: betaine aldehyde + NAD+ + H2O = betaine + NADH + H+.

Identifier: GO:0008802
Parent terms: is a aldehyde dehydrogenase (NAD+) activity
Aspect: molecular function
Evidence codes: EXP inferred from experiment; IBA biological aspect of ancestor; IEA electronic annotation

Genes annotated directly (2):
- betA (choline dehydrogenase): enables, IEA
- betB (betaine aldehyde dehydrogenase): enables, EXP PMID:11104673; IEA; IBA
